Gene set: GOBP_RESPONSE_TO_TOPOLOGICALLY_INCORRECT_PROTEIN
Species: Homo sapiens
Database: MSigDB 2026.2.Hs, GO biological process
Description: response to topologically incorrect protein
Exact source: GO:0035966

Members (146):
- COPS5 (COP9 signalosome subunit 5)
- DNAJB1 (DnaJ heat shock protein family (Hsp40) member B1)
- DNAJC10 (DnaJ heat shock protein family (Hsp40) member C10)
- AATF (apoptosis antagonizing transcription factor)
- DDRGK1 (DDRGK domain containing 1)
- BAX (BCL2 associated X, apoptosis regulator)
- HSPA5 (heat shock protein family A (Hsp70) member 5)
- HSPB7 (heat shock protein family B (small) member 7)
- HERPUD2 (HERPUD family member 2)
- BAK1 (BCL2 antagonist/killer 1)
- ABCA7 (ATP binding cassette subfamily A member 7)
- OS9 (OS9 endoplasmic reticulum lectin)
- HSP90AB1 (heat shock protein 90 alpha family class B member 1)
- ERN1 (endoplasmic reticulum to nucleus signaling 1)
- SHISA5 (shisa family member 5)
- UBE2W (ubiquitin conjugating enzyme E2 W)
- TMEM33 (transmembrane protein 33)
- HSPE1 (heat shock protein family E (Hsp10) member 1)
- ERO1B (endoplasmic reticulum oxidoreductase 1 beta)
- HSPA4 (heat shock protein family A (Hsp70) member 4)
- FICD (FIC domain protein adenylyltransferase)
- PPP1R15B (protein phosphatase 1 regulatory subunit 15B)
- TRAM1 (translocation associated membrane protein 1)
- DNAJB12 (DnaJ heat shock protein family (Hsp40) member B12)
- DNAJB2 (DnaJ heat shock protein family (Hsp40) member B2)
- TBL2 (transducin beta like 2)
- CREBZF (CREB/ATF bZIP transcription factor)
- ERLEC1 (endoplasmic reticulum lectin 1)
- BFAR (bifunctional apoptosis regulator)
- BOK (BCL2 family apoptosis regulator BOK)
- DNAJB4 (DnaJ heat shock protein family (Hsp40) member B4)
- BCL2L11 (BCL2 like 11)
- HSPB3 (heat shock protein family B (small) member 3)
- PRNP (prion protein (Kanno blood group))
- NCK1 (NCK adaptor protein 1)
- YOD1 (YOD1 deubiquitinase)
- PTPN1 (protein tyrosine phosphatase non-receptor type 1)
- TOR1B (torsin family 1 member B)
- AKIRIN2 (akirin 2)
- MBTPS2 (membrane bound transcription factor peptidase, site 2)
- ERMP1 (endoplasmic reticulum metallopeptidase 1)
- ATF4 (activating transcription factor 4)
- STT3B (STT3 oligosaccharyltransferase complex catalytic subunit B)
- UFL1 (UFM1 specific ligase 1)
- TSLIG1 (tRNA splicing ligase complex subunit 1)
- QRICH1 (glutamine rich 1)
- NCK2 (NCK adaptor protein 2)
- PIK3R1 (phosphoinositide-3-kinase regulatory subunit 1)
- RTCB (RNA 2',3'-cyclic phosphate and 5'-OH ligase)
- HSPB2 (heat shock protein family B (small) member 2)
- RNF7 (ring finger protein 7)
- DAB2IP (DAB2 interacting protein)
- PARP8 (poly(ADP-ribose) polymerase family member 8)
- AKT3 (AKT serine/threonine kinase 3)
- HSPH1 (heat shock protein family H (Hsp110) member 1)
- PIGBOS1 (PIGB opposite strand 1)
- TMBIM4 (transmembrane BAX inhibitor motif containing 4)
- ATAD3A (ATPase family AAA domain containing 3A)
- DERL1 (derlin 1)
- DNAJC3 (DnaJ heat shock protein family (Hsp40) member C3)
- HSPA1L (heat shock protein family A (Hsp70) member 1 like)
- SERPINH1 (serpin family H member 1)
- RHBDD2 (rhomboid domain containing 2)
- VAPB (VAMP associated protein B and C)
- HSPA8 (heat shock protein family A (Hsp70) member 8)
- F12 (coagulation factor XII)
- TMTC4 (transmembrane O-mannosyltransferase targeting cadherins 4)
- ABCB10 (ATP binding cassette subfamily B member 10)
- HSPA2 (heat shock protein family A (Hsp70) member 2)
- BHLHA15 (basic helix-loop-helix family member a15)
- RHBDD1 (rhomboid domain containing 1)
- RACK1 (receptor for activated C kinase 1)
- STUB1 (STIP1 homology and U-box containing protein 1)
- SELENOS (selenoprotein S)
- DERL3 (derlin 3)
- JKAMP (JNK1/MAPK8 associated membrane protein)
- EIF2S1 (eukaryotic translation initiation factor 2 subunit alpha)
- XBP1 (X-box binding protein 1)
- SERP1 (stress associated endoplasmic reticulum protein 1)
- PPP1R15A (protein phosphatase 1 regulatory subunit 15A)
- MIR199A1 (microRNA 199a-1)
- HSPA6 (heat shock protein family A (Hsp70) member 6)
- TM7SF3 (transmembrane 7 superfamily member 3)
- PARP16 (poly(ADP-ribose) polymerase family member 16)
- CDK5RAP3 (CDK5 regulatory subunit associated protein 3)
- PIAS2 (protein inhibitor of activated STAT 2)
- ERP44 (endoplasmic reticulum protein 44)
- AKT2 (AKT serine/threonine kinase 2)
- SIRT1 (sirtuin 1)
- CLU (clusterin)
- HSPA4L (heat shock protein family A (Hsp70) member 4 like)
- UBR4 (ubiquitin protein ligase E3 component n-recognin 4)
- EDEM3 (ER degradation enhancing alpha-mannosidase like protein 3)
- ATF6B (activating transcription factor 6 beta)
- EDEM2 (ER degradation enhancing alpha-mannosidase like protein 2)
- DNAJB14 (DnaJ heat shock protein family (Hsp40) member B14)
- EIF2AK3 (eukaryotic translation initiation factor 2 alpha kinase 3)
- HSPA1A (heat shock protein family A (Hsp70) member 1A)
- NFE2L2 (NFE2 like bZIP transcription factor 2)
- KLHL15 (kelch like family member 15)
- DERL2 (derlin 2)
- AMFR (autocrine motility factor receptor)
- SERP2 (stress associated endoplasmic reticulum protein family member 2)
- CUL3 (cullin 3)
- ASB11 (ankyrin repeat and SOCS box containing 11)
- CREBRF (CREB3 regulatory factor)
- BBC3 (BCL2 binding component 3)
- PRKN (parkin RBR E3 ubiquitin protein ligase)
- HSPD1 (heat shock protein family D (Hsp60) member 1)
- MBTPS1 (membrane bound transcription factor peptidase, site 1)
- BAG3 (BAG cochaperone 3)
- UBR5 (ubiquitin protein ligase E3 component n-recognin 5)
- HSPB1 (heat shock protein family B (small) member 1)
- MANF (mesencephalic astrocyte derived neurotrophic factor)
- PACRG (parkin coregulated)
- WFS1 (wolframin ER transmembrane glycoprotein)
- DDIT3 (DNA damage inducible transcript 3)
- VCP (valosin containing protein)
- RNF126 (ring finger protein 126)
- DAXX (death domain associated protein)
- DNAJA1 (DnaJ heat shock protein family (Hsp40) member A1)
- DNAJB9 (DnaJ heat shock protein family (Hsp40) member B9)
- DNAJB5 (DnaJ heat shock protein family (Hsp40) member B5)
- AKT1 (AKT serine/threonine kinase 1)
- TMBIM6 (transmembrane BAX inhibitor motif containing 6)
- HDAC6 (histone deacetylase 6)
- HSF1 (heat shock transcription factor 1)
- ATF3 (activating transcription factor 3)
- ERO1A (endoplasmic reticulum oxidoreductase 1 alpha)
- ATXN3 (ataxin 3)
- PARP6 (poly(ADP-ribose) polymerase family member 6)
- UFD1 (ubiquitin recognition factor in ER associated degradation 1)
- DNAJC18 (DnaJ heat shock protein family (Hsp40) member C18)
- CREB3 (cAMP responsive element binding protein 3)
- DNAJC4 (DnaJ heat shock protein family (Hsp40) member C4)
- AGR2 (anterior gradient 2, protein disulphide isomerase family member)
- CREB3L1 (cAMP responsive element binding protein 3 like 1)
- HERPUD1 (homocysteine inducible ER protein with ubiquitin like domain 1)
- ATF6 (activating transcription factor 6)
- HSPB8 (heat shock protein family B (small) member 8)
- RPAP2 (RNA polymerase II associated protein 2)
- HSP90AA1 (heat shock protein 90 alpha family class A member 1)
- CAV1 (caveolin 1)
- ERN2 (endoplasmic reticulum to nucleus signaling 2)
- CTH (cystathionine gamma-lyase)
- OPTN (optineurin)
